# formyltetrahydrofolate dehydrogenase activity

Organism: Gallus gallus
Source: Gene Ontology annotations
Aspect: molecular function
Evidence codes: IBA biological aspect of ancestor; IEA electronic annotation

Catalysis of the reaction: 10-formyltetrahydrofolate + H2O + NADP+ = (6S)-5,6,7,8-tetrahydrofolate + CO2 + H+ + NADPH.

Genes annotated directly (1):
- ALDH1L2 (aldehyde dehydrogenase 1 family member L2): enables, IEA; IBA

Identifier: GO:0016155
Parent terms: is a oxidoreductase activity, acting on the CH-NH group of donors, NAD or NADP as acceptor
